Organism: Homo sapiens
Source: Enrichr library GO Biological Process 2026
Set type: genes annotated to a Gene Ontology biological process
Resource: http://www.geneontology.org/

Genes (26):
KCNK9 GPR65 INSRR HYAL1 KCNK4 KCNK3 PKD2L1 ASIC1 CHP1 PKD1L3 SCNN1A SLC9A1 TRPV1 GNAS HVCN1 SCNN1D SCNN1B RAB11B SCNN1G GPR68 KCNK18 GNAQ RAB11FIP5 GPR4 MCOLN1
GPLD1

Gene list: Cellular Response to pH (GO:0071467)
